flexural organ
Danio rerio, Alliance of Genome Resources curated wild-type expression

Is a portion of tissue that is the most anterior portion of the notochord. The flexural organ secretes Reissner's fiber-related proteins, including F-spondin early in development.

Identifier: ZFA:0007071
Parent terms: is a anatomical entity; is a portion of tissue; part of floor plate
Aspect: zebrafish anatomy

Genes expressed here (2):
- sspo (SCO-spondin): (Hatching:Long-pec, immunohistochemistry) PMID:32386528
- chl1a (cell adhesion molecule L1 like a): (Hatching:Long-pec, RNA in situ) PMID:32902807; (Larval:Protruding-mouth, RNA in situ) PMID:32902807
